Cell type: Nc, Skin
Species: Mus musculus
Database: singleCellBase
Subtypes: MEL1; MEL2; SC
Papers: The Molecular Anatomy of Mouse Skin during Hair Growth and Rest
Tissue: Skin

Markers, PMID 32109378 (6):
- Dct (dopachrome tautomerase)
- Enho (energy homeostasis associated)
- Mlana (melan-A)
- Npy (neuropeptide Y)
- Pmel (premelanosome protein)
- Tyr (tyrosinase)

Markers, PMID 32109378 (10):
- Atp6v1g1 (ATPase, H+ transporting, lysosomal V1 subunit G1)
- Dct (dopachrome tautomerase)
- Enho (energy homeostasis associated)
- Mlana (melan-A)
- Npy (neuropeptide Y)
- Pax3 (paired box 3)
- Pmel (premelanosome protein)
- Rps3 (ribosomal protein S3)
- Tpt1 (tumor protein, translationally-controlled 1)
- Tyr (tyrosinase)

Markers, PMID 32109378 (5):
- Tyr (tyrosinase)
- Mpz (myelin protein zero)
- Cnp (2',3'-cyclic nucleotide 3' phosphodiesterase)
- Enho (energy homeostasis associated)
- Mbp (myelin basic protein)
